Structure: adrenal primordium
Species: Mus musculus
Database: Alliance of Genome Resources curated wild-type expression
Identifier: EMAPA:38128
Parent terms: part of urogenital ridge
Aspect: anatomical structure

Genes expressed here (6):
- Nefm (neurofilament, medium polypeptide): (TS19, RNA in situ) PMID:36862551
- Nr0b1 (nuclear receptor subfamily 0, group B, member 1): (TS20, RNA in situ) PMID:9121493
- Myo7a (myosin VIIA): (TS20, RNA in situ) PMID:9278160; (TS20, immunohistochemistry) PMID:9278160
- Nr5a1 (nuclear receptor subfamily 5, group A, member 1): (TS20, RNA in situ) PMID:9121493; (TS19, immunohistochemistry) PMID:36862551
- Aldh1a1 (aldehyde dehydrogenase family 1, subfamily A1): (TS19, immunohistochemistry) PMID:10570467
- Tgfbr2 (transforming growth factor, beta receptor II): (TS20, immunohistochemistry) PMID:9879710
